# MIG3 (Mig3p)

Organism: Saccharomyces cerevisiae
Source: TFLink, small-scale evidence

Targets (2):
- HXT2 (hexose transporter HXT2): enzymatic study [Yeastract]; PMID 8756637, 24170807
- MIG1 (transcription factor MIG1): tag visualisation by enzyme assay [Yeastract]; PMID 9832517, 24170807
